ILEAL MUCOSA
Homo sapiens, Enrichr library TISSUES Curated 2025

Set type: genes or proteins expressed in a tissue or cell type
Resource: https://tissues.jensenlab.org/Search

Genes (44):
FAM111A, VIRMA, BANK1, TERF2IP, MARCHF1, CIDEB, GPATCH2L, HCK, HKDC1, RNF20, POF1B, PPP4R3A, DHX35, TMEM260, SLC13A1, TM4SF20, SLITRK6, SUSD2, PEX26, METTL25, MLLT6, CDC42EP4, CDHR3, DCAF10, MPZ,
TTC38, NABP1, CREB3L3, PID1, B3GNT6, MAGI3, PAG1, HHLA2, COG4, VSIG10, VPS35, DENND1C, YTHDF1, PLA2G2A, MFN1, RESF1, FAM13A, TMIGD1, PMP22
